Pathway: M-CSF
Species: Mus musculus
Database: Institute of Bioinformatics, Enrichment Map gene sets
Note: members projected from human orthologs

Genes (28):
- Akt1 (Akt serine/threonine kinase 1)
- Casp8 (caspase 8)
- Cbl (Cbl proto-oncogene)
- Csf1 (colony stimulating factor 1 (macrophage))
- Csf1r (colony stimulating factor 1 receptor)
- Dnm1 (dynamin 1)
- Ets2 (Ets proto-oncogene 2, transcription factor)
- Fadd (Fas associated via death domain)
- Gab3 (growth factor receptor bound protein 2-associated protein 3)
- Grap2 (GRB2-related adaptor protein 2)
- Grb2 (growth factor receptor bound protein 2)
- Inpp5d (inositol polyphosphate-5-phosphatase D)
- Inppl1 (inositol polyphosphate phosphatase-like 1)
- Mitf (melanogenesis associated transcription factor)
- Myo18a (myosin XVIIIA)
- Pik3r1 (phosphoinositide-3-kinase regulatory subunit 1)
- Prkcd (protein kinase C, delta)
- Pstpip2 (proline-serine-threonine phosphatase-interacting protein 2)
- Ptk2 (PTK2 protein tyrosine kinase 2)
- Ptk2b (PTK2 protein tyrosine kinase 2 beta)
- Ptpn11 (protein tyrosine phosphatase, non-receptor type 11)
- Ripk1 (receptor (TNFRSF)-interacting serine-threonine kinase 1)
- Shc1 (src homology 2 domain-containing transforming protein C1)
- Stat3 (signal transducer and activator of transcription 3)
- Stat5a (signal transducer and activator of transcription 5A)
- Stat5b (signal transducer and activator of transcription 5B)
- Tfe3 (transcription factor E3)
- Vim (vimentin)
